central nervous system lymphoma
Rattus norvegicus, Rat Genome Database disease ontology annotations

A hematologic cancer that has material basis in lymphoma located in central nervous system.

Identifier: DOID:3234
Synonyms: microglioma; PCNSL; primary central nervous system lymphoma; primary CNS lymphoma
Parent terms: is a lymphoma; is a central nervous system hematologic cancer
Evidence codes: ISO sequence orthology

Genes annotated directly (20):
- Bcl2 (BCL2, apoptosis regulator): ISO from ClinVar PMID:27993330
- Braf (B-Raf proto-oncogene, serine/threonine kinase): ISO from ClinVar PMID:27993330
- Btk (Bruton tyrosine kinase): ameliorates, ISO PMID:28552327
- Card11 (caspase recruitment domain family, member 11): ISO from ClinVar PMID:27993330
- Cd79b (CD79b molecule): ISO from ClinVar PMID:11160144 | treatment, ISO PMID:28619981
- Crebbp (CREB binding lysine acetyltransferase): ISO from ClinVar PMID:27993330
- Etv6 (ETS variant transcription factor 6): ISO from ClinVar PMID:27993330
- Ezh2 (enhancer of zeste 2 polycomb repressive complex 2 subunit): ISO from ClinVar PMID:27993330
- Il10 (interleukin 10): ISO PMID:22628023
- Irf4 (interferon regulatory factor 4): ISO from ClinVar PMID:27993330
- Kmt2d (lysine methyltransferase 2D): ISO from ClinVar PMID:27993330
- Lrp1b (LDL receptor related protein 1B): ISO from ClinVar PMID:27993330
- Myc (MYC proto-oncogene, bHLH transcription factor): ISO from ClinVar PMID:27993330
- Myd88 (MYD88, innate immune signal transduction adaptor): ISO from ClinVar PMID:27993330 | treatment, ISO PMID:28619981
- Notch1 (notch receptor 1): ISO from ClinVar PMID:27993330
- Pax5 (paired box 5): ISO from ClinVar PMID:27993330
- Pik3ca (phosphatidylinositol-4,5-bisphosphate 3-kinase, catalytic subunit alpha): ISO from ClinVar PMID:17376864
- Pim1 (Pim-1 proto-oncogene, serine/threonine kinase): ISO from ClinVar PMID:27993330
- Prdm1 (PR/SET domain 1): ISO from ClinVar PMID:27993330
- Socs1 (suppressor of cytokine signaling 1): ISO from ClinVar PMID:27993330
